# L-ornithine transaminase activity

Organism: Bos taurus
Source: Gene Ontology annotations
Aspect: molecular function
Evidence codes: IBA biological aspect of ancestor; IEA electronic annotation; ISS sequence or structural similarity

Catalysis of the reaction: a 2-oxocarboxylate + L-ornithine = L-glutamate 5-semialdehyde + an L-alpha-amino acid.

Genes annotated directly (1):
- OAT (ornithine aminotransferase): enables, IEA; IBA; ISS

Identifier: GO:0004587
Synonyms: ornithine aminotransferase activity; ornithine-oxo-acid aminotransferase activity
Parent terms: is a transaminase activity
